microRNA set: regulation of reactive oxygen species metabolic process
Species: Homo sapiens
Database: miEAA, miRPathDB GO Biological process mature

microRNAs (35):
hsa-miR-101-3p, hsa-miR-106a-5p, hsa-miR-125a-5p, hsa-miR-125b-5p, hsa-miR-126-3p, hsa-miR-133b, hsa-miR-135a-5p, hsa-miR-138-5p, hsa-miR-143-3p, hsa-miR-145-5p, hsa-miR-146a-5p, hsa-miR-153-3p, hsa-miR-184, hsa-miR-199a-5p, hsa-miR-200a-3p, hsa-miR-206, hsa-miR-21-5p, hsa-miR-22-3p, hsa-miR-221-3p, hsa-miR-223-3p, hsa-miR-224-5p, hsa-miR-23a-3p, hsa-miR-26b-5p, hsa-miR-27a-3p, hsa-miR-29b-3p,
hsa-miR-34a-5p, hsa-miR-34c-5p, hsa-miR-509-3-5p, hsa-miR-574-3p, hsa-miR-582-5p, hsa-miR-590-5p, hsa-miR-625-3p, hsa-miR-663a, hsa-miR-708-5p, hsa-miR-9-5p
